# AGL

Organism: Homo sapiens
Source: miEAA, miRTarBase mature

microRNAs (9):
- hsa-miR-215-5p
- hsa-miR-192-5p
- hsa-miR-26b-5p
- hsa-miR-374a-5p
- hsa-miR-455-3p
- hsa-miR-155-5p
- hsa-miR-484
- hsa-let-7b-5p
- hsa-miR-191-5p
